GO term: regulation of triglyceride transport
Species: Canis lupus familiaris
Database: Gene Ontology annotations
Description: Any process that modulates the frequency, rate or extent of triglyceride transport.
Identifier: GO:1905883
Synonyms: regulation of triacylglycerol transport
Parent terms: is a regulation of acylglycerol transport
Regulates: regulates triglyceride transport
Child terms with annotated genes: positive regulation of triglyceride transport (1)
Aspect: biological process
Evidence codes: IEA electronic annotation

Genes annotated directly (2):
- ANGPTL4 (angiopoietin like 4): involved in, IEA
- ANGPTL3 (angiopoietin like 3): involved in, IEA

Further genes annotated to more specific terms (1):
- LPCAT3 (lysophosphatidylcholine acyltransferase 3)
